muscle cell fate specification
Danio rerio, FishEnrichr library Phenotype GeneRIF Predicted zscore

Set type: genes predicted for the term from their co-expression with genes already linked to it

Genes (88):
ajuba, akap12b, akt2, alcamb, amotl2a, arf1, bms1, cdh2, cdh5, cdkn1ca, cemip2, cers2b, crabp2b, cyp2aa9, dlc, dld, dusp6, efnb2b, egfl7, ephb4a, ephb4b, ewsr1a, fbl, fbn3, fgf3,
fgf8a, flncb, flt4, foxa2, foxa3, foxc1a, foxi1, frem1b, fzd7a, gar1, gata5, gata6, gli2b, gpc4, greb1, heatr1, her1, her8a, hes3, hmcn2, hoxb1a, hspb1, igf2bp1, ism1, itga5,
jam3b, krt8, lama1, lama5, lamb1a, lfng, lft1, meox1, metap2b, mmp15b, msgn1, myf5, myh10, nkx2.7, nog1, notch1b, nrarpa, nucleolin, pard6gb, pes1, plod1a, ptch2, qkia, rock2a, sae1,
sec31a, smarca4a, smo, sulf1, tbx20, trpv4, vangl2, vclb, wls, wnt5b, yap1, ybx1, zeb1b
